# inorganic cation transmembrane transport (GO:0098662)

Organism: Caenorhabditis elegans
Source: WormEnrichr library GO Biological Process 2018
Set type: genes annotated to a Gene Ontology biological process

Genes (46):
- snf-3 (Sodium- and chloride-dependent betaine transporter)
- F56F4.3 (Sodium-dependent dopamine transporter)
- snf-11 (Transporter)
- zipt-3 (Zinc/iron permease)
- F22B5.10 (Calcium load-activated calcium channel homolog)
- snf-12 (Sodium-dependent transporter snf-12)
- zipt-2.3 (Zinc transporter ZIP3)
- mod-5 (Transporter)
- spe-41 (Transient receptor ion channel domain-containing protein)
- trp-1 (Transient receptor ion channel domain-containing protein;Transient-receptor-potential-like protein)
- nkcc-1 (Solute carrier family 12 member 1;Solute carrier family 12 member 9)
- snf-6 (Sodium-dependent acetylcholine transporter)
- ncx-4 (Sodium/calcium exchanger membrane region domain-containing protein)
- zipt-11 (Zinc transporter ZIP11)
- zipt-2.2 (Zinc transporter ZIP3)
- unc-2 (Voltage-dependent calcium channel type A subunit alpha-1)
- snf-9 (Sodium-dependent nutrient amino acid transporter 1)
- zipt-7.1 (Zinc transporter zipt-7.1)
- sca-1 (Calcium-transporting ATPase)
- hmt-1 (Heavy metal tolerance factor 1)
- zipt-2.1 (Zinc transporter ZIP3)
- acr-3 (Acetylcholine receptor subunit beta-type acr-3)
- lev-1 (Acetylcholine receptor subunit beta-type lev-1)
- snf-7 (Transporter)
- zipt-1 (Zrt (ZRT), Irt- (IRT-) like Protein Transporter)
- asic-1 (Degenerin-like protein asic-1)
- egl-19 (Voltage-dependent L-type calcium channel subunit alpha)
- trp-2 (Transient receptor ion channel domain-containing protein)
- B0303.11 (Solute carrier family 12 protein B0303.11)
- dat-1 (Sodium-dependent dopamine transporter)
- snf-1 (Sodium: Neurotransmitter symporter Family)
- zipt-17 (Zrt (ZRT), Irt- (IRT-) like Protein Transporter)
- snf-2 (Transporter)
- ttm-1 (Zinc transporter ttm-1)
- cdf-2 (Cation efflux protein cytoplasmic domain-containing protein)
- ncx-5 (Sodium/calcium exchanger membrane region domain-containing protein)
- cdf-1 (Cation diffusion facilitator family protein 1;Zinc transporter 1)
- snf-10 (Transporter)
- zipt-7.2 (Zinc transporter zipt-7.2)
- unc-38 (Acetylcholine receptor subunit alpha-type unc-38)
- clhm-1 (Calcium homeostasis modulator protein)
- zipt-2.4 (Zinc transporter ZIP3)
- snf-5 (Sodium-dependent transporter snf-5)
- pmr-1 (Calcium-transporting ATPase)
- acr-2 (Acetylcholine receptor subunit beta-type acr-2)
- zipt-13 (Zrt (ZRT), Irt- (IRT-) like Protein Transporter)
